Relations of Homo sapiens GPBAR1 in MSigDB transcription factor motif sets, through Pathway Commons

GPBAR1 has its expression controlled by FOXF2; NKX2-1; ONECUT1.